# CGU codon-amino acid adaptor activity

Organism: Candida dubliniensis CD36
Source: Gene Ontology annotations
Aspect: molecular function
Evidence codes: ISM sequence model

A triplet codon-amino acid adaptor activity that recognizes a CGU codon.

Genes annotated directly (2):
- tR(ACG)1: enables, ISM PMID:9023104
- tR(ACG)2: enables, ISM PMID:9023104

Identifier: GO:0033429
Synonyms: CGT codon-amino acid adaptor activity
Parent terms: is a triplet codon-amino acid adaptor activity
